Disease: mosaic variegated aneuploidy syndrome 2
Species: Rattus norvegicus
Database: Rat Genome Database disease ontology annotations
Description: A mosaic variegated aneuploidy syndrome that is characterized by slowly before and after birth and typically normal head size and that has material basis in homozygous or compound heterozygous mutation in the CEP57 gene on chromosome 11q21.
Identifier: DOID:0080142
Synonyms: CEP57-RELATED CONDITION; MVA2
Parent terms: is a autosomal recessive disease; is a mosaic variegated aneuploidy syndrome
Evidence codes: ISO sequence orthology

Genes annotated directly (1):
- Cep57 (centrosomal protein 57): ISO from OMIM; ISO from ClinVar PMID:16199547
